# sporulation efficiency: absent

Organism: Saccharomyces cerevisiae S288C
Source: Saccharomyces Genome Database phenotype annotations

The percentage of diploid cells in a population that undergo meiosis and form spores under sporulation-inducing conditions.

Genes whose perturbation gives this phenotype (4):
- SPO1 (putative carboxylic ester hydrolase): conditional, classical genetics, elevated temperature (34°C) PMID:4552504
- SPO11 (DNA topoisomerase (ATP-hydrolyzing)): conditional, classical genetics, elevated temperature (34°C) PMID:4552504
- SPO7 (Nem1-Spo7 phosphatase regulatory subunit SPO7): conditional, classical genetics, elevated temperature (34°C) PMID:4552504
- SSP1 (Ssp1p): conditional, classical genetics, elevated temperature (34°C) PMID:4552504
